GO term: Holliday junction resolvase complex
Species: Xenopus tropicalis
Database: Gene Ontology annotations
Description: An endodeoxyribonuclease complex that resolves the 4-way DNA intermediates of a Holliday junction into two separate duplex DNA molecules. Can be branch-migration associated.
Identifier: GO:0048476
Synonyms: resolvasome
Parent terms: is a endodeoxyribonuclease complex
Aspect: cellular component
Evidence codes: IBA biological aspect of ancestor; IEA electronic annotation

Genes annotated directly (3):
- eme1 (essential meiotic structure-specific endonuclease 1): part of, IEA; IBA
- eme2 (essential meiotic structure-specific endonuclease subunit 2): part of, IEA; IBA
- mus81 (MUS81 structure-specific endonuclease subunit): part of, IEA; IBA
